very-low-density lipoprotein particle binding
Canis lupus familiaris, Gene Ontology annotations

Binding to a very-low-density lipoprotein particle, a triglyceride-rich lipoprotein particle that is typically composed of APOB100, APOE and APOCs and has a density of about 1.006 g/ml and a diameter of between 20-80 nm.

Identifier: GO:0034189
Synonyms: very-low-density lipoprotein binding; VLDL binding
Parent terms: is a protein binding; is a lipoprotein particle binding
Aspect: molecular function
Evidence codes: IEA electronic annotation

Genes annotated directly (1):
- VLDLR (very low density lipoprotein receptor): enables, IEA
